Organism: Schizosaccharomyces pombe
Source: PomBase single-locus phenotype annotations

Genes whose perturbation gives this phenotype (2):
- myo2 (myosin II heavy chain myo2): myo2-S1444A (amino_acid_mutation, Not assayed or wild type, microscopy) PMID:15184401
- ain1 (alpha-actinin): ain1delta (deletion, microscopy) PMID:39330407

Further genes annotated to more specific terms (1):
ppc89

Phenotype: premature actomyosin contractile ring assembly
A cellular process phenotype observed in the vegetative growth phase of the life cycle in which actomyosin contractile ring assembly begins earlier than normal. Contractile ring assembly is the part of cytokinesis in which the actomyosin contractile ring is formed of actin, myosin, and associated proteins.
Identifier: FYPO:0007211
Synonyms: advanced actomyosin contractile ring assembly; premature actomyosin contractile ring assembly during vegetative growth; premature contractile ring assembly; premature cytokinetic contractile ring assembly; premature mitotic actomyosin contractile ring assembly; premature mitotic contractile ring assembly
Parent terms: is a abnormal actomyosin contractile ring assembly
Child terms with annotated genes: premature actomyosin contractile ring assembly during mitotic interphase (1)
